Compound: WAY-640878
Species: Homo sapiens
Database: Probes & Drugs

Targets (6):
- LMNA (lamin A/C): biochemical pActivity 5.15
- MAPT (microtubule associated protein tau): biochemical pActivity 5.2
- KCNQ1 (potassium voltage-gated channel subfamily Q member 1): cellular pActivity 5.77
- MEN1 (menin 1): biochemical pActivity 4.4
- KMT2A (lysine methyltransferase 2A): biochemical pActivity 4.4
- HTT (huntingtin): biochemical pActivity 4.45
